TISSUES, CELL TYPES AND ENZYME SOURCES (part 1 of 6)
Homo sapiens, Enrichr library TISSUES Curated 2025

Set type: genes or proteins expressed in a tissue or cell type
Resource: https://tissues.jensenlab.org/Search

Genes (15988):
HNRNPR, PRL, OR10J1, PROZ, SARS1, GATB, ABAT, DNAAF3, SERPINA9, RAPGEF4, DCXR, FANCD2, UBE2Q1, CFHR4, MSRB2, ENDOD1, CC2D1A, SLC26A1, PACC1, TVP23C-CDRT4, MAPK1, ROPN1, ATG2B, CHIA, ATP8B1,
SHISAL1, MICAL2, OC90, SPHKAP, WWC2, P4HA1, GUCY1A1, SLC24A5, ACTL9, EEF1B2, TEX26, CCDC78, CASP14, KLHL6, HSD17B13, NQO2, SHANK3, ASPSCR1, ZNF800, AMOTL2, CCL1, CREBRF, GASK1B, AARSD1, SLU7,
NKX6-1, ADCK5, ABCD2, WDCP, DDTL, UBE2D4, NPL, PEX11B, GTF2B, BTN2A1, ZBED3, PPP1R15B, GSPT2, ACTR1A, TBX20, ADORA2B, ABRACL, IRF2BP1, AMY2A, SPRR1B, SGCA, NOP58, MPC1L, SLC25A48, YWHAH,
ACY3, CASK, CDC42BPA, EIF4G1, PDGFRL, NXPH3, PCDHGB1, SHLD2, CLN8, FAM53A, MUS81, TRAPPC6A, TMEM31, HHAT, PPP1R3F, YBX1, CKLF, DBT, CEP43, STRBP, SLC4A9, MED12L, EIF4B, RCE1, HUS1,
RUNX1T1, RIT2, TRIM7, MXD1, EPN1, SDK2, AXIN2, P2RX6, RARG, CCDC102B, LDAH, ALDH4A1, SERF1B, CCBE1, KAZALD1, CTAGE1, TTC3, MPP4, SORT1, SHTN1, LUM, LONP1, CFHR2, MBNL3, CHCHD5,
GADL1, PGA3, OR2C1, TOR1AIP2, COX19, RAD21, FBXO32, MDH1B, TRIB2, HEPACAM2, GBP4, ETFRF1, SLC19A3, ZNF772, IFT38, SNAPC3, WIPF1, CYB5D1, TNFAIP8L2-SCNM1, TMPPE, IGLL1, ADGRA1, TEAD3, HSP90AB1, NDFIP2,
LIN37, SRSF2, INCENP, NEURL1, MGAT4A, FANCG, HEYL, GBP5, CRIPTO, ZMYND19, WWOX, MED7, NOL7, DIABLO, MTR, HPX, CRYM, FBXO8, GPRASP1, PSMC2, NXT2, EXD3, KCNQ3, IL6ST, SLC25A51,
SLC68A1, B4GALT7, CYP4X1, COA7, NDUFA1, MYH7B, WRN, CYB5D2, YWHAE, MTHFD1L, PLCD1, NLE1, LUZP4, RPL11, RUBCN, RMDN1, TMED10, CENPW, BMPR1A, WDR76, LMNTD1, ZNF84, IFT46, DNAH12, FGL2,
FOXO4, LIN7A, TRA2A, FER1L6, PIK3C2B, CNTN4, CPQ, SRP19, PNPT1, AAR2, OTUD6A, NISCH, CASR, RNF212, PKN1, MANBAL, GTPBP3, ASRGL1, HPS5, SLC6A13, AP3B1, RCOR3, KCTD16, CFAP300, ASMT,
RADX, SLC30A6, RGN, LRRFIP2, KRR1, TINF2, MCUR1, EDEM1, ARRB1, PDE10A, TMEM102, CASQ1, CLEC16A, GRHL2, NEK8, XRCC1, NCBP2, TBX10, MTG1, GPT2, TPTE, LRRCC1, EPHB3, ATAD1, RPS12,
NEUROD2, LRRC39, TRMU, ARMC10, NUP42, MAP1S, URI1, ELOVL1, PLCXD3, PHGDH, CCN6, LNX2, FSTL4, CABP5, RNF214, RAB6A, RNF4, ODF2L, MOGAT1, PLTP, RSPO2, ZNRF1, LHPP, PHACTR2, TDRD3,
H2AC11, PFN1, LAPTM4A, EDEM2, RAB9A, TMEM132D, TIPIN, LRGUK, PLN, TIPE3, TRAF4, APPL2, HERC5, RIDA, TMEM201, PCDHGA8, CD47, SPATA9, TSHZ1, SLIT2, CFHR5, RHAG, NKAIN4, KCNQ4, PIWIL1,
IQGAP1, RIN1, SLC35F5, GRAPL, GARIN1A, CAPRIN1, ELP6, TDRD6, TMEM52B, POGLUT2, CRYAB, ST6GAL1, MFSD6, PTGES3L-AARSD1, SMIM14, MFN1, PDPK1, ZNRF4, ZDHHC6, BAIAP2, RGS9BP, PRR11, SEMG2, INSR, PSG5,
UBXN6, SLC5A12, TFEB, ACACA, CCR2, FGF5, COL6A6, NKX2-2, SNRNP200, BCHE, IL1R2, BSPRY, FMO5, DICER1, UGDH, CRTAP, FGD6, CLSPN, FBXO42, ESR1, BNC1, TOB1, GLIPR1, OR10C1, IER2,
MYRF, ATP6V1C1, ALKBH4, GORAB, CYB561D2, SMDT1, ALDH18A1, DMRTC1B, SSH1, SPOCD1, TSGA10IP, ATP6V0E1, BCL2, CPSF2, CLEC20A, PXDC1, PDCD6, CCL14, SCRN3, MACROH2A2, LRRC41, BAG5, SCUBE3, UBQLNL, WNT5A,
SPANXA2, SSRP1, NYAP2, FAM120C, SLC35F1, SRD5A2, ARHGEF6, FAM8A1, LPP, DPPA4, MGMT, GYS2, YAF2, ZNF207, DKK2, SPSB4, ZNF324B, COBLL1, HSF1, MMRN2, RRP9, PSG6, NAGLU, EXOG, DNAJC22,
BIRC6, TPRN, ZFAT, ASZ1, GLT1D1, TPO, STXBP1, ZNF24, ITGAE, PLG, PRAM1, PCDHA9, APOBEC3A_B, CADPS2, MICOS10-NBL1, MYLIP, NIBAN2, KIF18B, WDSUB1, TENT4B, FNDC1, BPIFB3, PKIA, B4GALT2, GLRX,
TUSC3, COIL, ASXL1, MTPN, OR5P3, RBM4, TBL1X, EFNB2, UBE2Z, RXYLT1, POP5, ATAD2B, SEC63, LSM14A, TBX1, SHC3, RPS11, WRNIP1, RHOF, GRM5, NASP, MYCN, MARCOL, ACTG2, USP46,
ZNF280B, NDUFB10, ARMCX2, CDX1, ATG3, FBL, CLPX, OGDH, DRC10, NCBP3, CLDN15, HIF1AN, H1-3, VRTN, NUDCD1, NOP2, CRELD2, RETREG2, SLC40A1, TBX2, OR2A14, PCDHA7, FSTL5, CACNA2D2, MTA3,
UQCC2, ROM1, MEOX1, SLC29A3, NOD2, NTRK3, ARHGAP1, BAZ1A, MX2, ZNF526, ZNF639, MAPK7, CENPN, TCTN3, UBP1, KLF2, UGT1A4, ZNF584, SMYD4, SLC2A8, LGALS9C, MPHOSPH10, HELB, CDC27, NCAPH,
CIMAP3, SNX27, CIRSR, NPEPPS, MOK, VASH1, CCDC81, ATXN2, SPRED1, HECW2, PLBD2, ARB2A, PAQR4, SCRT1, TTC21A, BLTP2, STK39, LRP8, HSPA13, CLEC18A, ULK3, COA8, PQBP1, SFT2D2, ZNF627,
PUS3, PRKAA1, ARL8A, PMF1-BGLAP, ASNS, PI15, TFG, NEIL1, PDPN, CIMIP2B, MYBPC3, CCDC51, ING5, KCNK16, TTC39A, CRYGD, PDE4C, NARS1, KHDC3L, TTLL10, PRAME, RNASE1, TSPAN12, UNC79, SH3GLB2,
PRICKLE2, ARAP3, RPS6KA1, MX1, TUT7, KATNAL1, KCNJ2, MCTS1, PRR7, SUPT5H, STX12, ISG20, KLHL24, PDXK, TRMT10B, ANGPT2, POLE3, ZBTB37, NRIP1, COL5A2, TANC2, ZNF365, ZNF423, SF3B5, SYCP1,
CCND2, MACROH2A1, PCDHGA6, DENND6B, ACVR2A, MASP2, NFKBIA, COPE, OR5H1, ERC2, SMAGP, CCN2, TFE3, NPTN, NDRG2, RHEBL1, RAB43, OSGIN1, EIF4A3, DDIT4, SLTM, CRNN, ECT2, ZNF154, IL13,
LURAP1L, MPIG6B, FKBP7, BID, TNKS, FBXL17, FCHO1, TMEM59L, KDR, PLAUR, SLC20A2, NAP1L3, PIGG, ITGB1BP2, SREBF2, CMPK2, SYCP3, TMEM91, CD300LD, STYX, ARHGEF2, CBX7, TMPRSS5, LIPT1, CUL4B,
CAPN12, IRAK3, TNS1, PCDHAC2, GFM2, PTPRJ, SIRAL2, TEX19, SFRP4, COX7B2, PLSCR3, BLTP3B, MEF2B, MOB1B, ITLN2, KCNA7, SKIL, LACC1, PTRHD1, ATP2B3, TSPAN7, EPN2, SCARA5, KLHL1, PTPDC1,
WDFY1, DNAJC21, E2F8, GATC, SLC29A4, RPP21, SRSF4, TAS2R10, KIF1A, HLA-DQA1, GARIN3, KLHL36, ENTHD1, DNER, EEF1AKMT3, TRPS1, RNASET2, KRT76, YTHDC1, LSM3, ZNF512, PDS5B, TOP1MT, RAD23B, KLF13,
TRNP1, PLAGL2, TMEM80, ATP2B1, DHCR24, PPY, PTAFR, ARHGAP11B, TPRG1L, MGARP, GCNT7, TMEM198, WDR74, LCN1, NR4A3, FTH1, NSG2, POLG2, PRSS54, UPF1, IFT172, GRK4, MEFV, FBH1, RNF7,
ELMO3, OR51E1, RFX5, UBE2V1, SLC1A7, LHFPL3, RPEL1, PLEKHG4B, DVL2, GUCA2B, PTPRM, FGF22, ADAM7, GJA3, COL11A2, PAEP, TMC8, PNMA3, CBLN4, RBM15, EDRF1, PSMC1, RBFOX3, PPP1R1B, FIS1,
TNNT1, CCDC88A, MRPL3, RNF6, RAN, SSR3, MMP16, FMN2, SRPX, OR52I2, C2CD4A, PKM, MARCHF10, MRPL44, RPS19, CEP162, MAP3K7, CHCHD3, FHIP1B, UQCRFS1, TRIM41, CDK14, TFCP2L1, KRTAP5-7, KCTD21,
RPL10A, ANKRD34B, UTP6, NIP7, HNRNPA1, MUC6, CABP2, PGAM5, CD44, CARD14, OXA1L, GEMIN2, TMEFF2, SGCZ, CECR2, CLCF1, SYDE2, BOK, SLC4A2, PDE4DIP, KLF8, SRBD1, SAV1, SYT12, FNIP1,
PPARG, TRIM31, CEP104, HPRT1, MRPS27, UQCRQ, F13A1, GM2A, PARP2, XIRP1, VSTM1, DHX37, GJD3, NAIF1, ATP13A2, MCC, PRPH2, POLR3G, ZBTB43, CEBPB, ZNF227, L2HGDH, ALOX12, COL8A2, NEIL2,
UCMA, METTL25B, UQCR10, MRGPRX3, DAZAP2, KRTAP10-11, SHISA6, GPC4, AKAP17A, ZNF213, CCDC172, ZNF396, CTSL, SPATA18, CCNB1IP1, GTF2H2C, PPP1R8, TOPBP1, PPP3CC, ASB8, DCHS2, SRSF12, HIF3A, LRRC52, PCK2,
CDC23, CCDC9, AANAT, RC3H2, TNIP3, PES1, AMPD1, GRIA2, TRIM16, GPATCH4, OSBPL9, VPS18, SYNPO2L, STARD8, SPCS1, MRPL36, LPCAT4, CASP10, TFF1, CDK10, PRMT5, STX19, UCP3, SCAI, ELP3,
DNAH5, NUP85, ZNHIT6, TMEM259, CDK15, PPP3CB, ERRFI1, GRIK1, RETREG3, HTR7, ZBTB3, GON4L, EIF2S2, SLCO3A1, MYBPC2, COL4A1, ATP13A1, CD79B, MAGEA11, HOOK1, IFNGR2, GATA5, KIF20B, FKBP1A, TRIM26,
STAG2, EIF5, MYL6, BECN1, ALAS2, ARHGAP20, OS9, SFMBT1, EPM2AIP1, OAS3, IRF8, EEF1AKMT2, SPANXD, PTGS1, SLC10A4, BBC3, HS3ST1, GLIS1, TNRC6A, LAIR1, SYT14, KRTAP15-1, L3MBTL1, NOTCH2NLB, RASGRF2,
DEDD, KRT71, SLC22A9, WNT11, UEVLD, ADGRF1, POLR2K, DIO2, B3GAT1, LRRC18, SMIM19, LIFR, PLA2G4D, NCR3LG1, LEMD3, EIF3G, CCNF, KHSRP, PHF6, PARD6A, YY1, SIX6, USP18, ZNF18, RFX7,
RHOT1, NTS, TSEN2, FLYWCH2, RBM43, NUFIP2, FBXL19, CARTPT, ATP5MG, TRAPPC11, RAB4B, COL11A1, PLA2G4F, HEATR4, ADIPOR1, SULT1A2, ADPGK, CHPT1, ZNF624, ATXN1L, KLHL30, SLC9A5, ZC3H6, TMCC2, LAMTOR1,
ZFX, PLPBP, PHACTR3, TENT5B, SLC17A7, ZNF304, ZC3H7B, PCLAF, DCAF17, ZFHX3, PPP2R5B, NNMT, ZNF500, MYH15, HNF1A, RFPL4B, RNPEP, DDX3Y, CRY1, INHBA, CYP3A5, SEPTIN14, SAMD8, SLC8A3, SIGIRR,
PLA2G4C, SCN2A, RBPJ, COA6, CGB8, ZNF676, UST, RPGRIP1, UBAC1, RAB40A, EQTN, ATP2C1, AKR1D1, TBC1D25, MRPS25, PTTG1, MINK1, CACNG8, ETFA, FOXN3, BCO2, GNL2, STX11, SOD1, ZNF747,
CAB39L, KTN1, PPID, PPP1R16A, KCNN2, TEX15, ANAPC11, EXTL3, SRF, ADAMTSL2, ELFN1, CDCA7, CCP110, CEP170B, PICALM, GMEB1, ERO1B, ELL2, IL10, DNHD1, ITK, VSTM4, ATXN3, ZNFX1, PFKFB3,
ZNF454, TK1, CISH, SH3BP2, MGAT5B, TSPAN13, TEPSIN, AFMID, KCNE3, CFAP77, BCL2A1, ANAPC7, ZNF181, NDUFB9, SLC35F2, PLA2G6, TNFRSF19, RNF220, PCDHGA2, UPB1, CATSPERD, GPIHBP1, PLXDC2, DHX35, ZSWIM6,
UNG, NR1D1, VAX2, CAB39, CRYBG3, MS4A10, ANKHD1, ZNF630, CELF5, C8G, FAAP20, PIAS3, ZNF226, TTC38, STRIP1, RPS28, CMKLR2, GPBAR1, SELENOS, PLPPR5, TSPYL1, DBN1, TKTL1, MOB1A, THADA,
SLC17A2, CXCL16, RUNDC3A, CCNJL, JMJD1C, NRM, FBLIM1, CCNYL1, CTNNA1, RHOC, DSCC1, MTNR1B, DHDH, PIGB, DMBT1, EDAR, TSPYL5, HELZ, PSAT1, PTCD1, REXO2, ZNF569, NUP93, NR1H4, TRIT1,
ZNF823, IQCE, ZNF662, CDC14C, PSMD14, DENND4C, EIF2B4, TOX4, POU5F1B, CHST7, GALNT8, MUC1, PAX1, AKT1S1, SORCS2, MUC12, FAM169A, FSCN1, DIPK2A, TOP2B, CSRP1, CCRL2, CALML5, DTX4, MIF4GD,
DIXDC1, TMEM109, MOB2, ERG28, NDUFV3, MSLN, NAT16, PTHLH, CTAGE6, MARF1, MYL7, INO80B, GTF2IRD1, FBLN1, GGPS1, CRYGA, XPOT, HSPA4L, MFAP3, HACL2, CSRNP2, NOTCH2, IL4, IL17RD, EXOSC8,
SLC9A7, TACC3, GOSR2, TMEM131, MBD6, ABCG2, PRKN, DACH2, CNN2, IL18BP, KLRG2, WDR5B, AATF, ZNF705A, BTC, PFDN2, RNF148, RABGAP1, CTSE, YEATS2, APCS, BUB1B-PAK6, EXOSC7, ELOA2, HSFY1,
TLDC2, SRXN1, ERP44, MTARC2, LCN15, AP1S2, MTMR1, ZNF235, ZKSCAN3, ERCC1, EMSY, TCEA3, KCNH2, ADNP, NUP37, CD59, ORM2, UBE2D1, MTMR14, ZBTB6, SEMA5B, KLHL28, SLC30A8, MCM7, RARS1,
RFX3, CENPO, TMEM181, ZNF652, PTPN14, FAM174C, HYAL2, ZFPM1, MRTFA, APOA4, GFRA2, SLC43A1, SLC8A1, ZWILCH, CASP6, CAMKK2, INF2, TCF19, ACVR1B, LGI1, MTX3, HELQ, DEFB105A, MTA1, BACE2,
CHI3L2, COL27A1, HNMT, H2AC12, PAPLN, PHF12, DEFB4B, HTN1, MPPED1, RASSF4, TOM1L2, SF1, ANXA11, CSAD, CNOT6L, CDK2AP1, SUMF1, CPSF1, AQP10, CCNL1, RAP1GAP, ZBTB17, SUN1, PSTPIP2, CETN3,
SNAPC5, BBOX1, MTREX, GCLM, UQCC3, BASP1, SLC2A13, GTF2H3, SPARCL1, USP6, KL, TMEM86B, ENPEP, LSM11, LIPK, SPIN4, C1QTNF4, LYST, ETF1, CEP112, KCTD4, TAF5L, SDHA, MTMR11, CENPI,
CGREF1, PRCD, ERMARD, IFRD2, SRI, EXOSC4, CPNE7, RIPK4, RCOR1, SAE1, ZSCAN29, NXF2B, PHACTR1, PP2D1, TPTE2, SPAG17, GSTZ1, GAS7, RPL35A, SLC2A4RG, DDX49, OR6B1, COQ9, RBMXL3, CTRB1,
NEFL, NFATC1, CA4, APOC1, CXCR6, ABCA3, SGO2, PRX, EBPL, FBXO11, CHRNB1, DNAJB6, GEN1, PJA2, BAMBI, LY6D, RPL7L1, DPP10, CARD16, ALKBH7, ARMC7, SEMA4D, BMPR2, LARP4, CYP2A6,
MAGI3, OPTN, HOXD3, TFRC, CIAO2A, ARRB2, XKR6, DDHD2, EVI5L, ZNF527, ST8SIA2, DPEP1, GUCY2F, DEFB103B, IMP4, ZNF322, RAMP1, MROH1, DNAJB2, NFAT5, LIN54, EIF2AK2, RIOX1, ZNF17, MAP3K19,
TP53INP2, THYN1, PANK1, KIF24, ROPN1B, EIF3C, GGH, MNX1, ATP7A, ADAMTS6, SLC10A3, LVRN, TFPI2, SKA1, RTN4IP1, U2SURP, EPS8L2, PRMT1, MISP, FABP5, ELMOD2, PRMT6, ZNF3, TRIM14, KLHL3,
SETMAR, CMSS1, CFAP43, FILIP1L, ABRAXAS2, LAMTOR3, CD177, ADAMTS2, ZNF366, TDRD12, PLEKHA7, YKT6, KCNH6, MAP4K4, SYNGR1, ATP5PB, GAS6, RBP7, CIB1, CRACD, CSMD3, POLR2L, CCNE1, SMURF1, IQCN,
ACSM6, SPCS2, INVS, FXR2, TDRD1, EI24, ALG14, SENP6, CEP126, PCSK9, CERT1, ANK1, DBNL, LYVE1, PSPH, ZAN, NRARP, USP12, NOB1, DDIT3, ERI3, RABAC1, CC2D1B, LEFTY1, ZNF484,
VMP1, S100Z, ZNF281, ZNF559, LARP4B, GIPC2, AWAT1, PIMREG, PIP4K2A, ZC3HC1, CSNK1D, SON, MPV17, PDE2A, SPEM2, RBMXL1, OR2H2, SLC5A7, NT5DC3, EPHA4, GRAMD1B, OTUD7B, SPO11, CDY1B, TXNDC12,
ELOC, PKD1L3, ARFGEF1, SMARCAD1, NKX1-2, LRRC45, APPBP2, KDM3A, HCN1, SEL1L, PPM1E, TCEAL1, CD93, ANP32E, SLC26A3, ZBTB34, NOM1, UGT3A1, COL6A1, SSX2IP, UFSP1, SMARCA2, INPP4A, GPRIN1, NFAM1,
NCKAP1L, TBC1D10C, CCKAR, TTK, KMT5C, RIC3, BMF, MAFK, TRPV6, KRT34, FUT6, CYB5R4, SMURF2, NOL4L, MBD1, ATP6V1C2, SOHLH1, SMN2, ADAMTS3, OR52N5, MRC2, NES, CLN6, UBAP2, ACSF2,
CES3, HLA-DPA1, NPY4R2, VPS4B, ABCD1, ACP3, PI16, TBXAS1, PRDM8, TDP2, KCNA3, GALNT17, NANOS1, MYLK3, REG1B, YJU2, LRP12, NBR1, BORA, DIP2A, NPY2R, CLEC3B, CKAP2, ERI1, MAF,
DNAJA1, ZSWIM3, RANGRF, RGS10, LGALS9, SLF2, PSMD2, SEL1L3, PTPN4, CHAMP1, GCA, GTF2E2, MSMB, SURF2, GABRB3, GATAD2B, TMEM51, GINS4, ZMYND8, PPP1R3D, ANKS3, ZNF740, ST6GALNAC3, TPM3, RLIM,
CLIP1, CCNB1, ARSA, EHMT1, CCDC57, SFRP1, OR1E1, RECQL, CCNG2, GCSAML, HS3ST5, NRIP2, TTC19, RAB8B, A2ML1, ZZEF1, NDUFAF2, SCN3A, INPP5K, DMAC2L, TMEM121, FDCSP, SLC2A2, DMXL1, TAF13,
RNF125, HTR1E, EIF4E, PEPD, SPRED2, JMJD8, TBC1D30, SH2D1B, EHD3, CAPN2, TNS3, TSEN34, HKDC1, RNGTT, ZSCAN2, AGPAT2, GAPT, ZNF490, ACSM5, FIG4, YIPF5, USP19, MOV10, PIK3R2, HCFC1,
SLC24A1, PAQR7, CCDC191, ACTR6, MILR1, ANXA9, GSTA4, NUP43, CACNG5, WHRN, MTFR1L, KRT24, NIF3L1, GPR17, MBTPS2, TLE3, HVCN1, HSCB, MCF2L2, MAJIN, IMMT, LCMT2, TTC39B, OR52E8, DPH1,
ZDHHC20, ENAH, OAT, COPG1, CFAP298, GASK1A, NCAPG2, BCR, NCF4, ZNF283, PIBF1, UQCC1, ABCB10, PHF20L1, PRDX1, FBXW11, DACH1, FCER1A, MYSM1, RETNLB, ARHGAP42, MNAT1, USP15, RALGAPA1, ASGR2,
CGNL1, PLAG1, TLR2, HINT2, ZDHHC13, RCVRN, COX16, CTDSPL, BRICD5, ELAPOR1, MICOS10, POLM, RAD9B, TRIM28, CLPTM1L, PLB1, TM4SF4, ATP13A5, ZIM2, TAF15, RFC5, RPAP1, HEXD, SNX21, MXRA7,
GPR82, TXNRD3, FGF9, FOXG1, JAG1, ZNF14, GSR, TLR7, ODF2, COL1A2, STRN3, TMEM217, EMC7, TRPC4, OVGP1, CCDC90B, SZT2, SLC5A5, F2RL1, ELAVL2, MEF2D, SYT16, TNP1, HOMEZ, STAT5B,
PLCH2, AGFG1, YWHAQ, F11R, MYH10, PEAK3, TUBA3C, FCGR2B, NBEAL2, FAM163A, TRAPPC8, CRISPLD2, ANO4, PRICKLE1, ZNF688, ARL13A, CFAP65, DSTN, STIL, SERINC5, SHOC1, MGST2, ORAI1, GTF2A2, DNAJC14,
OTOF, PNN, IFT70A, TOP3B, CDCA5, CALU, GPR50, KCNIP3, CROCC, MIOX, ZBTB16, TPGS1, C1QTNF9, EMC10, OR2L13, KRTAP13-4, NLRP2B, TMEM273, ZNF28, DPH3, TREM1, SNRK, CEACAM19, PIGF, G6PC3,
STK31, PDS5A, FFAR3, PPP1R18, GEMIN7, TRIM74, SLC25A19, LINGO2, HSD17B4, LOC100288966, OR51B2, SALL1, SLC25A15, ZP2, TBL2, BIN1, CIC, R3HDM4, CRABP1, POLI, HAT1, ARPC3, TAF1, DNM1, CHCHD6,
STAU1, ZNF446, NOL4, POLR1G, TMEM252, AP1S3, WDTC1, KANSL2, EFCC1, ACIN1, A4GALT, WAC, XPA, UTP14C, DEFB104A, PTGES2, SCD5, RNF169, ZC3H7A, ZNF485, EXOSC2, ETV3, CD3E, TUBAL3, VOPP1,
ZRANB1, RPN2, RRP8, RGL4, TGM5, PRELID1, PTTG1IP, STIM1, DCTN3, MAP2K3, CRNKL1, LDB3, PPP1R13B, CNGA4, DTNBP1, KCNH8, RASSF1, CUL3, RNF182, NLK, PDSS1, RTP2, HSPE1, TEF, ELOB,
DDX54, FOXJ2, KYNU, COQ8A, RBM25, AGMAT, RSAD1, IVNS1ABP, HLA-DRB3, PSMA8, RPLP0, AMIGO1, RARB, TRIM21, KAZN, CZIB, RNF223, TBX22, ERC1, BRAF, CABP4, CNIH3, SEMA3E, POLE2, WARS2,
CGB3, SMIM24, ZGPAT, GAL3ST4, SESN1, SSTR2, NSMCE3, USB1, ICA1L, PARN, MRPL9, KRTAP3-3, RAG2, CALM2, ELAVL3, ATP6V1E2, YWHAG, CPM, HDAC3, MATK, AFAP1, KCNIP1, DNLZ, SLC9C2, IL25,
CSAG3, HMOX1, PHKA1, TUBD1, HYOU1, LRIG1, DLGAP5, INO80, API5, RPS29, RBM12B, EVPL, AQP12A, PIPOX, CHST13, WWP1, LRPPRC, TSTD1, SP140, POGK, DAGLA, CCL17, WIPF2, ZCRB1, EXOC2,
MSX2, PAQR9, TAB3, UBL4B, TMEM255A, PCDHB12, RHOQ, TBC1D5, ETS1, AFF3, SV2B, KIDINS220, TGIF2LY, TTBK1, ZNHIT1, ADAMTS4, HOXB4, TIAL1, FCGBP, EGFR, PLOD1, ARHGEF37, CARM1, CCDC63, BPIFB1,
STK17A, ZNF318, KLF6, NIPAL1, ZNF292, KLF12, PCDHGC5, GADD45A, FANCE, PHKA2, RIPOR2, PPP1R11, CLSTN1, SLC9A8, CNOT1, SUSD2, POU5F1, DAAM1, CDT1, TRIM15, MRPL57, SRPK3, CACFD1, NCAM1, LRR1,
B3GALNT2, KIF21A, PARVG, SYS1, RPRM, ARHGAP36, ESRRA, FAM114A1, FRMPD3, SLC30A4, LARS1, CD300C, RGS14, ORAI2, BHMT, HSD17B8, FIZ1, RNF175, LTBP1, ZNF599, SVBP, CMTM6, GK2, GSDME, SRCAP,
PRAC1, TSPEAR, TXNRD1, NUDT4, CCL28, H2AC6, SLC61A1, OR1J4, FGF8, ENTR1, ABCA13, CA3, PHOX2B, TCP11L1, CYBB, CGAS, EPHA2, ERAS, UBE2F, CALB2, WDR33, ZNF579, CAVIN3, MAGEB5, NFIL3,
SRSF7, KLB, TUB, ZCCHC24, SEC23A, TRIM52, LARP7, USP25, ZNF549, ORM1, SLC30A10, FNDC8, UROS, MDFI, PSMG2, NSUN6, INTS2, TRIM43, NXF2, FGFR1OP2, MCHR1, PMCH, DOK6, ESPN, PREPL,
TNFRSF11A, PLCE1, PFDN5, ZHX3, PAPOLA, CCDC18, DNAJC24, ACOXL, ZSCAN1, RAP1A, MRPS5, YPEL4, FNIP2, KDM6B, DCAF11, WEE2, YARS1, NEMP1, ZFYVE16, TMEM184B, ZFP36L2, KIR3DL1, ZNF660, ARPP19, PPP2R1B,
RPF1, FGFR2, HOXB7, ADGRF3, MAP6D1, VCL, CCDC15, TSPAN10, CAP1, TMEM209, KCNA2, DNAAF2, SLC7A10, E2F7, PEX13, G0S2, IGSF21, ING3, ZXDB, R3HDM1, NEO1, PNPLA2, CRIM1, ANKRA2, GIN1,
PPHLN1, DEUP1, CCDC89, CCM2L, EPB41L2, DNAJA2, NOL8, NGF, ARL3, GPR18, CD9, ALDH6A1, RFLNA, MAB21L1, USP36, MYO6, CASP7, KCNQ1, ZFYVE19, GNAT2, CSK, PSMB2, UNC93A, ZNF469, ADAM32,
PTBP1, GPN1, ARID5B, PPM1J, PTPRS, JDP2, GDF10, STX1A, UACA, KRTAP2-3, SSBP2, BCAM, SMIM30, ZNF426, FSIP2, TIGD5, CCDC68, SMG9, CHRM1, NDNF, CABCOCO1, IQCB1, PHB1, ZNF491, CARNMT1,
DCAF12L2, PDE4B, SIK2, OR8G1, SHPK, SLC12A4, IKZF2, ARL10, RLBP1, EHBP1L1, AGTRAP, RPL28, SWSAP1, PLEKHA8, THPO, TINAGL1, PHYKPL, ADO, RASL12, MC4R, CRTAC1, CLTA, NAA25, PLEKHB1, DTD2,
PCDHGC4, IFNA2, GOLGA7B, SERPINH1, IFITM10, ZNF846, CASP3, MED21, WFIKKN1, CLUH, NDRG3, PXDNL, MMP15, CACNA2D4, PSMD12, PCDH11Y, SLC35D1, NDUFB7, EYA1, PRH1, CEPT1, THUMPD2, DPY19L4, PATJ, TCF7L2,
KLF9, MYOZ3, RTKN, KAT2B, MAD2L2, CA12, FRG1, TPMT, PHAX, TCEANC, MYOC, GIMAP4, GPAA1, ALDH7A1, MTIF3, SACS, HNRNPF, AIFM3, RNF145, NPLOC4, ACSL6, RAB11FIP1, CTCFL, GIT1, NGLY1,
CFAP52, VPS37B, P2RY1, OLIG3, SPAG11A, LITAF, RNF216, TAAR1, MTCL1, QPCTL, CD163L1, GPHRA, EXOC4, XAB2, NAA10, B4GALNT3, HDAC7, GTF3C6, ADIPOQ, CLEC4D, EARS2, OR13J1, ACP5, TAL1, SYT10,
TAF8, ZBTB49, ATP10B, ALDH1A2, TMEM270, TATDN1, OOSP2, AZGP1, CSNK1E, AGK, UBTD2, NOC3L, NSUN2, VPS26B, GLB1L, CSGALNACT1, MAF1, FOXP2, ALG12, TLK2, CCDC112, HIGD1A, ZFP2, IGFBP2, GFRA4,
ZNF385C, ZFYVE28, GPC3, PPRC1, ZBTB21, RAB28, USP32, GABRA5, RAB3IP, THOC1, NME6, ABHD1, FOXP1, ZNF219, KCNK3, CCT8L2, P3H4, ZSCAN22, DTX2, TNFSF13, KCTD11, NSMCE1, LOXL3, LGALS7B, DUS4L,
TRIM33, TMOD2, INHBC, UGT1A3, SULT1A3, ARHGAP11A, SMARCC2, PTCD2, MICB, SBSPON, NSUN4, LATS1, ATP2C2, CES2, PCDH9, CNOT7, OR13C5, LETMD1, MS4A14, TSLP, FBXO5, MMP24, KLHL2, FGFBP1, OR1J2,
TCIRG1, KIF14, CIMAP1A, TACC2, EBF1, ADCY10, GGT6, NUDT3, HSD17B10, KIT, MAGEB3, SCNN1A, KRABD5, KCNE5, PI4K2A, S100A10, FAM222B, GDPD5, ELMO1, HMCES, EIF1, NCK2, WWC3, OSMR, RPUSD2,
ATXN1, TMEM33, ZMYM4, TNF, TAFA3, ACBD7, UPF3A, PLEKHA3, UFM1, FAM50A, CCL2, KIAA1217, ITGA2B, ZSCAN12, DNTTIP2, CWH43, SLC7A6, SLC13A4, RAB10, CEP250, ACTN1, PBX3, ANKMY1, SDR16C5, EZR,
DDIT4L, GK5, ABI1, CDCP1, DBNDD2, MRGPRX2, CLCN3, ADH1B, MAGED2, TMCO6, RESF1, APEX1, PGLS, RBP3, SYT17, NRAS, PIP5K1A, NID1, ACYP2, NFIX, XRCC3, PROM2, KCTD13, ZNF829, CLXN,
NLRP11, MROH7, ASPNAT, KRTAP4-12, TUBA1A, KLHL11, ZNF843, IDNK, ZCCHC17, BUD13, GARS1, KCNJ4, ACADS, ACO2, GPR84, OR52B2, GINM1, LAMA4, POSTN, MCRIP1, COMTD1, ARHGEF1, BCLAF1, DCTN4, CATSPER3,
PHKG1, ATP6AP1, CCR6, ATG4C, EPS8L1, RTTN, TXNDC9, IDUA, CEP295, RAB3IL1, THSD7A, AP3M2, NOXO1, TRMT1L, KLF3, GSTO1, SCRN2, ACADVL, VRK1, TSHR, CDS2, DEFA6, EXOSC3, PAK1IP1, TUBB2B,
SNX6, MAPK8IP1, EIF2A, PPP1R14A, CPZ, WWP2, SPHK2, SPPL2A, TCTA, ZFP30, RTP1, ASXL3, CLIC1, YWHAZ, NUMBL, DEFB107A, NSG1, KIF26A, DYNLT1, TGFBR2, MYL2, CFI, RPS4X, SGTB, MRPS2,
GORASP2, MTMR7, CMC4, TMEM245, BAZ2B, SLC7A6OS, DAW1, IKZF1, ANKRD2, CERKL, TAPBP, NOP10, ZKSCAN8, USP26, MORN5, LEPROT, NRG2, HIKESHI, QRICH2, CEP128, CENPC, CARMIL2, KHDC4, DUSP8, MAGEA8,
DTD1, MBLAC2, FAM120B, MANEAL, SPTB, UPK2, ZUP1, HEXA, ROCK1, USP24, HBS1L, THAP12, PDXP, ZDHHC7, TRO, CDH18, AMDHD2, GPR62, NDUFS2, PRKDC, IL22RA2, MTF2, SUDS3, EGLN1, AKAP7,
WDR46, ILF3, ITGB5, CXADR, PAQR6, PDIA5, ABHD13, DPP4, ADGRE5, INPP5B, RPH3AL, CD33, SLC22A6, ZNF337, DUS3L, SPMIP8, LYSMD1, ZFAND2B, DIS3, SELENOK, CACNG1, SRRM2, COL3A1, FANCI, SCPEP1,
PABPC1L2B, H3C13, CCL21, SIRT6, NMNAT1, LARP1, GIT2, GMEB2, MRPS10, CFAP73, KAT8, DNAJC19, ZGRF1, NINJ2, RIBC1, DTX1, KRT13, A2M, EIF4H, ZNF26, ADGRD1, PLEKHH1, CREB1, ZCCHC8, MRPS35,
PGBD1, TRIM51, APP, KRTAP5-11, ACTN4, ITIH2, BRF1, TMEM42, GARIN5A, GPR135, TMEM67, RAB35, BTG3, TSSK1B, MDP1, KCNE4, ARF5, LIPE, BPGM, PRTFDC1, MYH9, CD2BP2, CDKN2C, ETNPPL, ZMYM1,
GDA, PPP1R2, FKBP4, WFS1, MAPK8IP3, TMEM50B, CRYBG1, TIAM2, LANCL1, EMID1, IRAK2, GABPB2, FOXM1, RFLNB, SLC5A10, BMPR1B, KIF4A, FBXW10, RNF123, SLC6A14, SECISBP2L, ECSIT, GARNL3, IGFBPL1, IREB2,
AGPAT4, UBE2N, GNPDA2, CPNE6, PODXL, MYH13, ZFYVE9, DGKI, TEAD4, RGPD4, CCM2, RCAN1, ALK, ASS1, F8A3, PILRB, ERGIC2, UQCRC2, SIRPA, ACP4, AMMECR1L, NSUN5, SHMT2, SNRNP48, SSR4,
ZNF646, PPM1L, CATSPERB, UMOD, SARAF, MYH14, DNAJC3, NADK, TMEM14A, MOG, TAMM41, TMEM120A, ZNF732, AFG1L, LHX9, UBA7, RBM7, EP400, TRIM67, SNX10, TP53BP2, OR13A1, MANEA, SLC51B, MYOD1,
ARHGEF4, RFPL3, ENDOU, UGT1A10, GPR161, INPP4B, ISCA1, PDE8B, TPH2, UBE3A, RTEL1, YPEL3, PCNX1, DNM3, HECA, EXPH5, TRIM42, KIZ, IQSEC1, TRIML1, MTMR3, RBM8A, RAB14, BCAT1, NHEJ1
